# NSC314622

Organism: Homo sapiens
Source: DSigDB
Evidence: ChEMBL activity

Targets (1):
- TOP1 (DNA topoisomerase I)
